PMC7668614-pone.0242384.s067.xlsx-S10-Sp-435-to-1oT Up DN-Gene Symbol
Homo sapiens, Enrichr library Rummagene signatures

Study: PMC7668614
Set type: gene sets mined from supplementary tables of open-access papers
Resource: https://rummagene.com/

Labelled up (1147):
HEY2, CALML4, ZNF629, SULT2B1, TAF12, SERF1B, BCL2L11, EEF1A2, ADGRB3, ARHGAP15, OR2A42, ST8SIA6, SC5D, RASSF2, NUTM2E, DPH6, TRPM1, IFT27, SORCS3, ROR1, FCGR2A, SETMAR, H4C14, MAPK10, PHLPP1,
USP17L15, MAGEB2, ATP8A1, NAV3, PFKFB2, TATDN3, TSPAN10, CHL1, H4C5, SOX7, HAS2, TMPRSS9, PRR5, ST6GALNAC2, PARD3B, SLC35F3, DLGAP1, NPAS3, AVIL, FBXL13, ST7L, GBP3, AGAP2, IL15RA, FRAT1,
TSPAN7, CASP5, TSHR, MB, CRACR2A, MARCKS, SQLE, PIR, MEF2A, FAM90A27P, ALPK3, MSMO1, PLA2G4B, FAT3, GLUD1, SAMD11, PSG9, CACNG8, FBXL2, ZBTB33, FAM90A22, SLC16A2, MYADML2, NRAP, FFAR2,
RGS9, HSPA2, F5, H1-2, CSF2RA, ART3, PSG3, CYP17A1, CC2D2A, H4C12, EDA, YPEL1, JUN, SCARF2, MAGEE2, MGAT3, GLUD2, LY75, B3GNT2, ALDH2, HMGCL, POMK, GABRA3, H3C14, PDE7B,
SHANK1, IRAK2, EDA2R, PRRT1, PSG7, HOXD13, OTUB2, MEF2B, NT5M, DRAM1, ROPN1B, MAPT, TOB1, DMAC2L, ZNF607, SBK1, TUBB2B, RFXAP, MSR1, CEACAM6, SH3YL1, CD302, SLC44A3, DLEU7, CFAP61,
LPAR1, TMEM150A, GPR37L1, PSG1, SLITRK4, LDB3, SAA2, PMEL, HSPA12A, CXCL10, DCAF4L2, TRDN, VAMP2, NNMT, FOLH1, ATP8A2, DPH5, H4C11, SHISA2, HOMEZ, SRD5A2, FAM90A7, CARF, CMTM7, NUDT4,
TMEM217, REPS2, VXN, EBPL, SMIM1, USP17L3, FABP7, PADI2, TRIM64B, MAN2B1, SHROOM2, FHL1, MYBPC1, MYH7, KLHDC1, TNFRSF10A, FAM90A12, ADGRE1, EVL, C3, USP17L7, BIRC3, SAA1, SH3BGR, APOD,
CYP27A1, PRELP, MYH13, PCDHGB7, TUBA8, UNC5C, CT45A3, ENDOU, TRIM49D2, ANK2, UBIAD1, MMAA, OLFM2, ZNF722, FSTL1, ZHX2, ALDH6A1, GDF1, ZC3H12B, CNKSR2, SUGCT, RAP2B, GYPC, SLC2A4, FMO3,
ITPKA, TRIM49D1, RAB33A, ZNF551, MAGI2, CELSR1, DEAF1, IL12RB2, TMEM80, PRDM12, SRGN, NR4A3, KATNAL2, ZFHX3, WTAP, BCAS3, VEGFD, CITED1, BCHE, CCDC121, SCUBE2, FGF11, SLC29A4, RAVER2, FCGRT,
RBM12, ZNF486, FAM90A1, TGDS, FBXW8, IFIH1, CATSPERE, FAM90A10, CLCN7, LY75-CD302, CABLES1, DDHD2, USP17L5, FBXO39, LSP1, GBP2, H2BC13, ENTHD1, SEMA7A, TMEM87A, VAMP7, ANKLE1, PER2, RASL11A, BEND7,
CHRM2, EPC2, GPM6B, RDX, PCDH15, TNFSF13B, CD200, TNNI2, GBP5, DCT, DEPTOR, HYKK, NOP53, RXYLT1, SNX16, ATF3, HSPB7, AP1S2, ATAD3C, FAM90A16, TRIM51, SCNN1A, ITGAM, POLR1H, TNNC1,
ELAVL4, FAM117A, DMKN, SLC38A5, ECI1, TMEM132B, BEND3, R3HCC1L, USP17L27, TMEM217B, RPL36A, ATP6V1E2, GDPD5, HIBADH, TRPV5, H3C15, TNNT3, ZNF880, MAFB, SERINC2, FRY, ZDHHC15, FKBP7, LDB2, SLC7A2,
USP25, CYB5R2, ZNF418, TMPRSS15, HIC1, EIF1B, H4C1, HESX1, ENTREP2, COX6B2, USP17L21, GDPGP1, PLA2G4C, POU6F1, WARS2, DES, SIRAL2, GLYAT, HSD17B6, TRIM49, PRDM7, MYO1D, MYOM1, AMBN, H3C13,
SLN, MUC15, PLLP, POU5F1, TOP1MT, WDR35, H6PD, ITPRIPL2, LYRM9, RNF39, MPST, TRIM43B, RND1, SMPDL3A, MX2, EEIG1, MN1, FAM90A19, LMTK3, PCDH18, WNT7B, TP63, DHFR2, FAM167B, SWAP70,
LRG1, ELFN1, AMPH, USP17L11, AGT, KLF15, TNFRSF10C, DRAM2, LRATD2, FZD1, TNNI1, USP17L28, PUS7, FRS3, PLIN4, TARS3, CLYBL, FMC1-LUC7L2, TTC7B, DDX17, SOX10, ARMC12, UBE3D, ALKBH3, FAM90A20,
CHN2, YBX3, EBI3, TGM5, MMAB, PPFIA2, OR2A1, DCAF4, LPIN1, ATP1A2, STAT4, MERTK, EPM2A, RFPL1, FAM90A5, FAM90A15, CTXND1, USP17L24, ALDH1A1, H4C4, TRIM43, SKOR1, BBC3, OC90, JMJD7-PLA2G4B,
RDH10, IL23R, MEI4, TMTC4, PCSK9, MREG, SOX4, MARVELD1, ANTXR1, SLC9A9, FAM151B, GDF15, ANGPTL1, GEMIN8, IFIT3, FOXO4, GRAP2, CERS1, DPPA2, TSTD3P, HSPB2, SMIM10L1, TEF, HRC, CHAC1,
DCAF4L1, TTPA, RYR1, LONRF1, FNTA, AGBL2, PRLR, ATP2A1, ZNF518B, AK9, IRS1, THSD7B, BBS10, FMC1, DENND5B, H4C2, CHRM1, FOLH1B, LIMCH1, USP17L30, QRICH2, MYO5C, NOS3, JMJD4, RPL34,
FAM90A14, USP17L20, RBMS3, CAB39L, PCDH10, MYH7B, JPH4, USP17L17, MBP, LIAS, ACTA1, RASA4, DENND2D, FAM90A13, CT45A8, USP17L22, GPC4, TATDN1, FAM222A, SLC7A8, CT45A1, KCNC3, ASB4, SERPINF1, C4B,
QRFPR, RABL2B, TTN, RFTN2, CTAG1A, MAGEB6B, UTP23, MYO1F, CEBPD, REL, IFTAP, PIWIL1, OBSCN, PMP2, ABCA3, GGPS1, LAMA2, SLC13A3, BACE1, FMO2, RCOR2, H4C13, CIPC, MRO, SLC9B2,
MYH2, APC2, LGI3, SYT3, ALKBH7, PCDHGA3, TAS1R3, FAM53A, RLBP1, CDC42EP1, AARD, P2RX7, NUTM2F, ACTA2, HUS1B, CAPN3, H3C2, FAM124A, TIFA, SCN4B, GPD1, FAM90A9, FAM174B, EIF5A2, RAB11FIP2,
FNDC8, CDC42EP5, NFKBIE, RHBDF2, ZNF25, PPP1R15B, ITIH6, CEACAM7, PCDH17, TSPAN15, TRIM77, CT45A9, ENHO, WDR31, GTF2IRD2, ALOXE3, MIMS2, NUDT17, CA8, DOCK2, AFMID, CDNF, ETNK2, RIPOR2, PYGM,
SAMD5, NIPSNAP2, USP17L8, CIB2, IFITM2, AIG1, GATM, CCDC92, TKT, ACADSB, CHST11, CCNB1IP1, OR51B4, GPD1L, KRTAP19-3, SLC25A53, PLXND1, FADS2, ETFRF1, RRAGB, H4C6, JUND, PSG6, TMEM178A, ICA1,
NBL1, FLNC, HMGCS1, GBP1, FHIT, CD22, HOXD10, CTSL, SLC67A2, TFAP2A, CHCHD6, ANKRD24, CEACAM5, SLCO5A1, FAM185A, ADAM11, CYP51A1, VPS36, PPP2R2B, PRR36, LUM, ARHGDIB, SORL1, KLRG1, FBLN7,
COMMD6, AKAP6, SERGEF, ADCY2, PDPN, SERPING1, RNLS, PFN4, ABCB5, FAM13C, SDCBP, RCBTB2, ZNF106, FXN, DHCR7, ZAP70, USP17L6P, HELQ, SSPN, PLP1, C4B_2, COMMD3-BMI1, FXYD1, USP17L12, ALK,
KLF8, CITED2, TRMT9B, FAM227B, KLHL41, LRRTM4, CRYAB, KLHL6, CYP4V2, HERPUD2, SLC18A1, LMTK1, DTX4, KAZN, DPYSL3, DHFR, SLITRK5, SSC4D, ALCAM, H4C9, WASF3, TRIM64C, NAMPT, NUTM2D, TMEM53,
TSHZ3, TJP3, CT45A6, NABP1, FAM228B, LRP4, TMEM220, FAM90A24, KCNN2, LINC02210-CRHR1, GPRASP2, TRPC1, RNF125, CNBP, NFKBIA, ADARB2, PI15, KRCC1, USP17L13, TLL2, MAGEC2, GLMN, CACNA1I, PTP4A3, TNFRSF10B,
CPB2, PLEKHB1, NHLH1, DNAH10, PIK3IP1, GPR35, PPARGC1A, CTSV, NUTM2B, GFI1B, NUPR1, GNG7, FAM90A26, PER3, COX6A2, SLC9B1, CCDC87, BCL3, PRDX1, SCHIP1, NARS2, IGSF11, KYAT3, EXTL1, USP17L2,
RNF146, SDCBP2, ACAD10, COL9A1, LAMA5, CSNK1E, ELAVL2, ENPP3, H2BW1, NEXN, ENPP1, EYA1, BCL2A1, KANK3, CPEB2, PTPRD, AK7, HDHD2, RHOJ, ITGA4, CORO2B, TSLP, H4C16, RMDN1, TNNI3K,
MEX3A, IFITM1, TNNC2, SEMA3F, TMEM135, DNAJC1, CNTNAP3, DHRS4L1, CTSO, LRP2, NR1H3, SORCS1, SRSF8, MAGEB6, CSRNP3, ZNF506, ZNF679, SLC5A9, ADRA1A, SEMA6D, THNSL1, HEPH, CZIB, FAHD2B, PSG4,
HOXD8, CDKL1, HOXB8, CD83, PTPRZ1, DARS2, PCDHGA6, FAM90A2P, HTR1F, ABAT, DUSP8, DHRS4, SOD2, HSPB6, STAP2, GTF2IRD2B, PRSS27, MOB3B, AGMO, GPR63, RNF152, ZC3H12C, HAPLN1, LENG9, FAM107B,
PIPOX, MYO16, DNAH1, CDK20, H4C8, SNTG1, AK3, PLEKHA5, CTAG1B, TRMT10A, MED9, OLFML2B, GRK3, PROM1, BCAM, ADCY5, ZC4H2, NEB, CD101, FAM229B, NEDD4L, PELI2, GALNT3, GPR155, UBAP1L,
CXXC4, MOG, ARMCX5-GPRASP2, OR7A10, FAM90A17, H2AC25, FHIP1A, ADPRH, PLSCR4, NLGN4X, SLC24A5, BMI1, PBX1, LDLRAD3, LNP1, MYL2, C5, CACNA1D, KLRK1, NFE2L3, ZNF735, OPN3, ACSM3, GRB14, SCN1B,
CYP2U1, SLC39A10, CACNB4, PLK5, CNTFR, CDKL3, EPS15, MFAP3L, USP17L19, SLC35G1, RIN2, PCDHGB6, KLF3, PRICKLE1, PDE3B, RHOQ, TLR5, NFKBIL1, TYRP1, PNCK, FAHD2A, CKM, COL4A5, NT5C2, GDPD1,
FBLN5, TBKBP1, HIPK3, TSPAN12, MNDA, A2M, SAT1, ADSS1, H4C15, DENND2B, ICAM1, TRIM64, CT45A5, RELB, CPQ, HSF2BP, L3MBTL4, RNF144B, DLG2, GAA, TMEM192, LSAMP, RAPGEF4, WAS, KLRC4-KLRK1,
GLIPR1L2, RASA4B, SLC5A4, MMP15, MUC5B, GNRHR, CNTNAP3B, PRDM16, FZD6, GATC, STK32A, DHRS2, TAF4B, TYR, FAM90A23, CCNB3, AKT3, KCNK2, OOEP, EDNRB, OR7A17, MX1, TMEM176B, RCAN1, CT45A10,
TGIF2, DNAH3, SAYSD1, STAT5A, TMC6, COL25A1, C2, PDCD2L, FCRLA, KCNE1, NUTM2G, ERBB4, RAB38, CARNMT1, NMRK2, CFAP126, CLCN6, ZP3, ZNF174, CADPS2, KMO, PRG2, UNC5D, PTPRG, WDPCP,
AK5, FAM78B, DNAJA4, TP53INP2, LIMK2, ENDOV, KEL, RFPL4AL1, ARHGEF3, TMEM185A, MSRB2, USP17L4, CDH12, ENPP2, MAGEB1, KCNAB1, CYP2S1, CEACAM1, PCDHGA10, NTN4, EBF3, IMPACT, CDK18, SIAE, TMEM91,
BTG2, SYNPO2, REC8, TMC8, SELENOP, ARHGAP6, GP6, CASP4, ROPN1, CASQ2, CD37, PYHIN1, KLF9, AMER1, PSG8, KCTD14, LBX1, MPLKIP, TMEM117, ZNF383, C1QL1, SERF1A, VEPH1, AFF2, BFSP1,
NUTM2A, EPHX1, GABRG2, MYOZ1, ACAT2, NHLRC3, TAPBP, PPFIBP2, APBA1, AASS, USP17L1, ARHGAP24, NLGN4Y, ITGBL1, USP17L29, ADGRA2, CYBRD1, PRDM9, HTR2C, SERPINA3, SAMD13, RFPL3, IFI44L, CCDC191, PODNL1,
NIFK, F10, UBL3, CRYM, SLC6A15, PSCA, FTCD, RAD9B, FPGT-TNNI3K, TBC1D7, CHST7, TSPEAR, ADGRL2, BDH2, USP17L18, KNOP1, SMIM31, CD209, PYGO1, ABLIM2, LYRM1, B3GALT6, LYRM4, DHRS4L2, NRCAM,
ZNF22, TCEA2, SMIM8, HORMAD1, GPX3, NAALADL2, RHOBTB1, QDPR, PDE1A, TSC22D3, BORCS8-MEF2B, CPM, RALGPS1, TUBD1, USP17L25, MTTP, NFIA, PDK4, NAB1, PPP1R10, TPTEP2-CSNK1E, SYDE2, HPS5, ATAD3B, IGF2,
IFITM10, MTURN, RFPL2, ELF1, MAT2A, GPR85, FMO4, SNRK, IQCH, EEF1AKMT3, IFT81, BBOF1, KLHL13, HIBCH, RABL2A, POU5F1B, FGD3, ZNF358, TNFRSF10D, TRIM49C, ZMYND15, TTLL1, MUC20, USP17L26, FXYD3,
FAM81A, ADO, ABCA13, RFPL4A, MAGEB4, C1QL4, PYROXD2, ALG5, DSEL, CNTNAP3C, C4A, PTGDR2, CACHD1, MYL11, MYH1, EMILIN1, PRIMA1, TENM2, RIOX2, ZNF878, ZNF536, ABCG2, DISP3, MYL1, CRHR1,
GADD45B, ARL4A, FAM90A8, AMD1, RBPMS2, PPM1J, DPPA4, BCDIN3D, DBNDD1, AOC3, CT45A7, PROS1, INSIG1, H4C3, AMN1, CDC7, MICOS10-NBL1, SYNGR1, KCNG1, MR1, LAMA4, TRIM13, CCDC122, IL18R1, RANBP2,
ATAD3A, USP17L10, CT45A2, TSPAN5, ABCA8, FGF13, MACROD2, GARNL3, SDHAF4, IFITM3, SNX32, TRIM51G, CCDC91, AR, EPCAM, TRIM49B, ALDH1A2, IL4I1, FAM90A18, CCT6B, KCNQ4, TMCC3
